positive regulation of lipase activity
Sus scrofa, Gene Ontology annotations

Any process that increases the frequency, rate or extent of lipase activity, the hydrolysis of a lipid or phospholipid.

Identifier: GO:0060193
Parent terms: is a positive regulation of hydrolase activity
Child terms with annotated genes: positive regulation of triglyceride lipase activity (1)
Aspect: biological process
Evidence codes: ISS sequence or structural similarity

Genes annotated directly (1):
- RHOA (ras homolog family member A): involved in, ISS

Further genes annotated to more specific terms (1):
INS
